Organism: Rattus norvegicus
Source: Gene Ontology annotations
Aspect: biological process
Evidence codes: ISO sequence orthology; ISS sequence or structural similarity

Genes annotated directly (1):
- Slc30a2 (solute carrier family 30 member 2): involved in, ISS; ISO

GO term: zinc ion import into mitochondrion
The directed import of zinc(2+) from the cytosol, across an organelle membrane, into a mitochondrion.
Identifier: GO:0140917
Parent terms: is a zinc ion import into organelle
